Organism: Aspergillus nidulans FGSC A4
Source: Gene Ontology annotations
Aspect: molecular function
Evidence codes: IBA biological aspect of ancestor

Genes annotated directly (2):
- ANIA_00156 (inositol polyphosphate multikinase): enables, IBA
- ANIA_06880 (inositol polyphosphate kinase KCS1): enables, IBA

GO term: inositol-1,4,5-trisphosphate 3-kinase activity
Catalysis of the reaction: 1D-myo-inositol 1,4,5-trisphosphate + ATP = 1D-myo-inositol 1,3,4,5-tetrakisphosphate + ADP + H+.
Identifier: GO:0008440
Parent terms: is a inositol trisphosphate kinase activity
